microRNA set: lens fiber cell apoptotic process (GO:1990086)
Species: Homo sapiens
Database: miEAA, GO Annotations indirect mature

microRNAs (56):
- hsa-miR-10a-3p
- hsa-miR-1275
- hsa-miR-1296-3p
- hsa-miR-1321
- hsa-miR-2276-5p
- hsa-miR-302c-5p
- hsa-miR-339-5p
- hsa-miR-3679-3p
- hsa-miR-3925-3p
- hsa-miR-4271
- hsa-miR-4428
- hsa-miR-4433a-3p
- hsa-miR-4433b-3p
- hsa-miR-4446-5p
- hsa-miR-4447
- hsa-miR-4472
- hsa-miR-4481
- hsa-miR-4510
- hsa-miR-4525
- hsa-miR-4533
- hsa-miR-4665-5p
- hsa-miR-4723-5p
- hsa-miR-4725-3p
- hsa-miR-4739
- hsa-miR-4745-5p
- hsa-miR-4747-5p
- hsa-miR-4756-5p
- hsa-miR-4779
- hsa-miR-495-3p
- hsa-miR-5010-5p
- hsa-miR-5196-5p
- hsa-miR-552-5p
- hsa-miR-5584-3p
- hsa-miR-5688
- hsa-miR-5698
- hsa-miR-6127
- hsa-miR-6129
- hsa-miR-6130
- hsa-miR-6133
- hsa-miR-625-5p
- hsa-miR-642a-5p
- hsa-miR-665
- hsa-miR-6748-3p
- hsa-miR-6758-5p
- hsa-miR-6780b-5p
- hsa-miR-6783-5p
- hsa-miR-6825-5p
- hsa-miR-6870-5p
- hsa-miR-6873-5p
- hsa-miR-6892-3p
- hsa-miR-7-1-3p
- hsa-miR-7-2-3p
- hsa-miR-7106-5p
- hsa-miR-7111-5p
- hsa-miR-765
- hsa-miR-766-3p
